Organism: Canis lupus familiaris
Source: Gene Ontology annotations
Aspect: biological process
Evidence codes: IBA biological aspect of ancestor; IEA electronic annotation

Genes annotated directly (1):
- SH3TC2 (SH3 domain and tetratricopeptide repeats 2): involved in, IBA; IEA

Further genes annotated to more specific terms (45):
ACP4, ADRA2A, AFAP1L2, AGR2, AGT, ANTXR1, CBL, CBLC, CCDC88A, CDH13, CNOT9, EGFR, ERRFI1, FER, GPER1, HIP1, HIP1R, LGMN, MMP9, MVB12A, MVB12B, MVP, NEU3, NUP62, PDE6G,
PDE6H, PTPRJ, RAB7A, RALA, RALB, RHBDF1, RHBDF2, RTN4, SACK1B, SH3GL2, SHKBP1, SPRY1, SPRY2, SPRY3, SPRY4, TGFB1, TNK2, TSG101, WDR54, ZFYVE28

GO term: regulation of ERBB signaling pathway
Any process that modulates the frequency, rate or extent of ERBB signaling pathway.
Identifier: GO:1901184
Synonyms: regulation of EGF receptor family signaling pathway; regulation of ErbB signaling; regulation of ERBB signalling pathway
Parent terms: is a regulation of signal transduction
Regulates: regulates ERBB signaling pathway
Child terms with annotated genes: regulation of epidermal growth factor receptor signaling pathway (42); negative regulation of ERBB signaling pathway (18); positive regulation of ERBB signaling pathway (20); regulation of ERBB3 signaling pathway (1)
